# regulation of developmental growth (GO:0048638)

Organism: Caenorhabditis elegans
Source: WormEnrichr library GO Biological Process AutoRIF
Set type: genes linked to the term through PubMed papers that mention both

Genes (232):
aak-2, acn-1, age-1, ain-1, ain-2, akt-1, apl-1, arf-6, atx-2, blmp-1, casy-1, cdc-25.2, cdk-1, cdk-8, cebp-2, ced-10, ced-3, ced-4, ced-9, ceh-36, chin-1, cic-1, cki-1, cmk-1, col-19,
cul-3, cyb-1, cyb-3, cyd-1, cyl-1, daf-1, daf-12, daf-14, daf-15, daf-16, daf-2, daf-28, daf-3, daf-36, daf-4, daf-5, daf-7, daf-8, daf-9, dbl-1, dcn-1, dlk-1, dma-1, dmd-3, dnj-24,
dop-3, dpy-21, dpy-22, dpy-27, dre-1, drh-3, dyn-1, eat-4, egl-1, egl-4, egl-43, ego-1, ekl-1, elt-2, elt-7, end-1, end-3, ets-4, exc-9, F15E6.3, fbl-1, fem-2, fkh-9, gcy-12, gld-1,
glod-4, glp-4, glr-1, gst-20, ham-3, hbl-1, hlh-30, hmp-2, hmr-1, hsf-1, hsp-12.2, hsp-4, hsp-6, hsp-90, iglr-1, ina-1, ins-1, ins-17, ins-18, ins-35, ins-4, ins-6, ins-7, ist-1, kpc-1,
kri-1, kynu-1, lag-2, lea-1, let-19, let-2, let-23, let-268, let-502, let-70, let-754, lig-4, lin-1, lin-12, lin-14, lin-22, lin-23, lin-28, lin-3, lin-35, lin-40, lin-41, lin-42, lro-1, lrr-1,
mab-3, maco-1, madd-4, max-2, mcm-5, mec-4, mef-2, mel-11, mel-28, mes-1, mig-17, mig-18, mlt-10, mpk-1, mut-16, mxl-3, ncr-1, nhr-1, nhr-23, nhr-25, nhr-40, nhr-49, nhr-67, nhr-8, nos-1,
nos-2, npr-1, npr-3, nrde-1, nrde-2, nrde-3, nrde-4, oig-1, oxi-1, pak-1, par-3, pde-2, pdfr-1, peel-1, pha-4, pkc-3, prdx-2, psr-1, ptr-4, qui-1, rab-10, rbx-1, rcan-1, rga-2, rhgf-2,
rho-1, rib-2, rpm-1, sams-1, sao-1, sax-7, sem-2, sem-4, ser-3, ser-5, ser-6, set-4, siah-1, sig-7, sir-2.1, skn-1, sma-6, smc-4, smo-1, snap-29, srh-234, srr-4, ssu-1, ssup-72, sup-26,
sur-2, svh-2, swsn-2.2, swsn-4, sydn-1, tald-1, tph-1, tra-1, tsp-12, tsp-14, tsp-21, tsp-3, ulp-1, ulp-2, unc-116, unc-129, unc-130, unc-3, unc-30, unc-36, unc-40, unc-44, unc-55, unc-6, vglu-2,
vit-2, wee-1.3, wsp-1, xnd-1, Y17G9B.4, zip-2, zmp-1
